Set: Flocculus, granular layer
Species: Mus musculus
Database: Enrichr library Allen Brain Atlas
Set type: genes expressed above or below the brain average in a brain structure
Resource: http://www.brain-map.org/

Up-regulated or higher (301):
Gdf10, Cyp20a1, Pik3c2a, C6ORF136, Arhgef12, Fosl1, Icos, Specc1, Als2, Arrb1, Grxcr2, Scnn1a, Pla2g4d, Phldb1, Atp2a3, Saxo2, Ackr5, Ezr, Mms19, Cnksr3, Or51b6, Pde5a, Gja5, Strc, A4gnt,
Ubn2, Muc6, Mmp24, Wfdc1, Pfkfb1, Trpc3, Foxp3, Prokr1, Atn1, Dusp5, Cbln3, Smpdl3b, Radil, Me3, Nars2, Casq2, H4c16, Prdm16, Clec16a, Bpifa2, Cldn2, Pou3f4, Inpp5b, Tmem100, Syne1,
Tmc5, CALML5, Grid2, Foxc1, Tor3a, Wdsub1, Slc25a19, Slc35d1, Qrfp, Pcsk6, Pomc, Cdc37, Unc119b, Pitpnm1, Dntt, Kcnk10, Serpinb9, Odf2, Card6, Cep295nl, Hand1, Ankk1, Gpr33, Chn2, Smc1b,
Agpat2, Pycr1, Tmem145, Nrm, Wfdc2, Pygm, Slc12a7, Phldb2, Akt2, Cd300a, Gstm3, Tmem154, Tas2r146-ps1, Gprc5c, Hipk1, Synrg, Chgb, Asph, Il2rb, Stmn2, Xkr8, Smc6, Tmem234, Tmc3, Pdx1,
Jmjd8, Col4a6, Lep, St8sia2, Fam107b, Wipf1, Cep76, Snai2, Alkbh4, Appl2, Tas1r2, Rab5c, Sh3gl1, Atg10, Kctd18, C1ORF21, Timp4, Pim1, Arhgap33, Slc22a4, KIAA2026, Il16, Pcbd2, Mc1r, Mybpc1,
Sostdc1, Rgl3, Svep1, Dock5, Pcp2, Pik3r3, Naga, Ttll5, Pask, Ky, Znhit6, Itgb2, Tbx10, Krt6b, Il1rap, Rps6ka1, Bdkrb1, Sox6, Zbtb46, Lrrc26, Mtus1, Cdc42ep4, Cherp, Nfe2, Limd1,
Dennd10, Olr1, Slc25a30, Lgi4, Lhx1, Slc39a11, Ggn, Med12, Reln, Zfp219, Kdm6a, Tbx3, Catsper1, Pcdhgb7, Cdh15, LOC100507656, Cd28, Acmsd, Slc9a3, Ski, Acy3, Patl1, Fbxl9, TAS2R40, Dgkk,
Neurod1, Isx, LOC81691, Ly6g6c, CYP4F12, Btg1, Astn2, P2ry13, Ms4a13, Cldn1, Vav3, Dynlrb2, Foxh1, Chd7, Pcgf1, Sh3bp1, Trpt1, Zcchc8, Stap2, Anxa9, ZNF717, Chst14, Gpr132, Nobox, MORC2,
Zfp488, ZNF502, Trim3, Lpp, Rgs3, Podnl1, Psd2, Plag1, Ccdc83, Pggt1b, Zic2, Scn10a, Lrrc32, Fnbp1, Pelp1, Adck2, Fancg, Arhgap5, Krt4, Gldn, Mesp2, Trarg1, Ca7, Atxn7l1, Mex3a,
Hoxc5, Rtl4, Mpp7, Etv4, Iglon5, Stk17b, Golga1, Shprh, Cbln1, Gng13, Slc1a6, Marchf4, Tll1, Zfp82, Ambn, Boc, Tex13a, Klrb1, Tmem225, Pla2g2f, Cxcr5, Sh2d4b, Rnf43, Cercam, Fam98a,
Grin2c, Tmem91, St3gal2, Fam117a, TAS2R14, Rcor2, Eps8l3, Snrk, Vwa5b1, Nipal4, Ptprb, Gsx2, Lpxn, Taar5, Max, Ddx31, Pex10, Pax6, Ndp, Adgrf2, Stk32b, Pag1, Pcdhgc3, Asb11, Spatc1,
Crip3, Tmem179b, Zfp865, Gata4, Tmem177, Alpk2, Bcl6, Pla2g6, Zic1, Syvn1, Abca8b, KIAA0247, Aadacl4, Foxa2, Zfp36l1, Corin, Vasn, Itpripl2, Hbegf, C9ORF131, Fgf6, Ube2l6, Ablim1, Asb2, Ngfr,
Fam107a

Down-regulated or lower (300):
Actr10, Actr3, Aff3, Aff4, Agl, Agpat4, Akap11, Alg5, Amph, Anapc2, Anapc7, Ankrd10, Ankrd11, Ap1s1, Apbb1, Apc, Apc2, Arf5, Arfgap2, Arl16, Arl6ip5, Arnt2, Arvcf, Ate1, Atg5,
Atp13a2, Atp8a1, Bank1, Bcas3, Bcl2, Begain, Bicd2, Bin1, Birc6, Bmpr2, Bpgm, Brd1, Bsg, C12ORF50, C17ORF80, Cab39, Cacna1b, Cacna1h, Cacna2d1, Cacng4, Camkk1, Cct6a, Cd1d1, Cd200, Cdca8,
Cdh13, Cdk9, Cdkn2c, Cer1, Chd5, Chn1, Clspn, Clta, Cnpy3, Cntnap4, Col6a2, Copg2, Cops6, Cops8, Cox19, Cpne6, Cpsf2, Cr1l, Creg2, Creld2, Csmd3, Cspg5, Cstf2, Cul4b, Dbn1,
Dbndd2, Dbnl, Ddhd1, Dennd1b, Denr, Cit, Dhx9, Dap3, Dpysl2, Dpysl5, Dusp7, Dynll1, Eif3d, Elavl2, Elfn2, Elp3, Eml2, Enah, Ephb6, Erh, Esd, Etnk1, Evl, FAM127C, Fam171b,
Fam3c, Fam50a, Fbxl2, Fbxo25, Fbxw2, Fcna, Fscn1, Fsd1, Fstl5, Fubp3, Gabarap, Gabra3, Golgb1, Grid1, Grin3a, Gtpbp4, Hao2, Hdgfl3, Hsph1, Htt, Ica1l, Ids, Ipo4, Jam3, Keap1,
Kidins220, L1cam, L3mbtl1, Lbx1, Lin7b, Liph, Lmod3, Lrp3, Lrrc7, Lta4h, Ly6h, Man1b1, Map6d1, Matk, Mbd5, Mboat7, Mdm4, Mest, Mgrn1, Mid2, Mllt11, Mocs2, Morf4l1, Nectin2, Nfrkb,
Nicn1, Nipa1, Nipal3, Nme1, Noc3l, Nol6, Nova1, Npb, Nrsn1, Ntpcr, Nudt11, Nup160, Nup205, Olfm2, Oprl1, Or4k5, Oscp1, P4hb, P4htm, Pam, Park7, Pcdh17, Pdpk1, Pgam5, Pgap4,
Phb2, Phf12, Phlpp2, Pink1, Pip4p1, Pja2, Pkmyt1, Pld3, Plekha7, Ppm1g, Ppp1r16a, Prmt1, Prokr2, Prpf18, Psd, Psma6, Psme3, Pym1, Rab2a, Rab3c, Rack1, Ralgds, Ralyl, Ran, Rars1,
Rasgrf2, Rbbp7, Reps1, Rgs17, Rnd2, Snurf, Rnpep, Rpl10, Rpl21, Rpl27a, Rpl37a, Rprd1a, Rps11, Rps16, Rps18, Rps20, Rps23, RPS4Y1, Rps6, Rtl1, Sart3, Sdf4, Sec61a2, Set, Sez6l2,
Sf3b1, Sh3glb2, Shc3, Shoc2, Slc1a4, Slc25a11, Slc25a12, Slc35b4, Slc4a3, Slc7a4, Smarca1, Smurf1, Sntg1, Spred3, Srek1, Srp14, Srp19, Srp72, Srsf1, Srsf3, Stard4, Stau2, Stk38, Stx12, Stx16,
Stx7, Sub1, Sumo1, Svop, Taf15, Tceal6, Tcerg1l, Tgds, Thap4, Thoc3, Tmem127, Tmem179, Tmem41b, Tmem67, Tor1aip2, Tppp, Trappc4, Trerf1, Trnt1, Tro, Trp53bp1, Trub2, Tsn, Tsr2, Ttc7,
Ttll1, Tubb2a, Tyr, Ube2o, Ube3a, Ubr4, Uchl3, Usp14, Usp33, Vps35, Vstm2b, Wac, Wdr1, Wdr6, Wrnip1, Xiap, Xkr9, Ylpm1, Zcchc12, Zdhhc22, Zfp523, Zfyve16, ZNF773, Znrf4, Zwint
